Organism: Mus musculus
Source: miEAA, GO Annotations indirect mature

microRNAs (70):
mmu-miR-129-5p, mmu-miR-876-5p, mmu-miR-466l-5p, mmu-miR-298-5p, mmu-miR-3089-5p, mmu-miR-434-3p, mmu-miR-339-5p, mmu-miR-3473d, mmu-miR-5119, mmu-miR-1192, mmu-miR-544-5p, mmu-miR-466c-3p, mmu-miR-539-3p, mmu-miR-466d-5p, mmu-miR-5135, mmu-miR-23b-3p, mmu-miR-124-3p, mmu-miR-297b-5p, mmu-miR-381-3p, mmu-miR-136-5p, mmu-miR-297a-5p, mmu-miR-1195, mmu-miR-1187, mmu-miR-466p-3p, mmu-miR-3082-5p,
mmu-miR-467g, mmu-miR-466o-3p, mmu-miR-466k, mmu-miR-466a-3p, mmu-miR-1896, mmu-miR-10a-5p, mmu-miR-3079-5p, mmu-miR-466e-5p, mmu-miR-1b-5p, mmu-miR-3471, mmu-miR-3075-5p, mmu-miR-466i-5p, mmu-miR-539-5p, mmu-miR-466b-3p, mmu-miR-758-3p, mmu-miR-466p-5p, mmu-miR-511-3p, mmu-miR-155-5p, mmu-miR-3095-5p, mmu-miR-10b-5p, mmu-miR-297c-5p, mmu-miR-134-5p, mmu-miR-665-3p, mmu-miR-1895, mmu-miR-23a-3p,
mmu-miR-466a-5p, mmu-miR-3097-3p, mmu-miR-466h-3p, mmu-miR-1199-5p, mmu-miR-297b-3p, mmu-miR-292a-5p, mmu-miR-495-3p, mmu-miR-129-1-3p, mmu-miR-362-5p, mmu-miR-509-5p, mmu-miR-129-2-3p, mmu-miR-466d-3p, mmu-miR-1198-5p, mmu-miR-466e-3p, mmu-miR-674-5p, mmu-miR-706, mmu-miR-290a-5p, mmu-miR-709, mmu-miR-466m-3p, mmu-miR-717

microRNA set: CD95 death-inducing signaling complex (GO:0031265)
